# lens fiber cell morphogenesis (GO:0070309)

Organism: Homo sapiens
Source: miEAA, GO Annotations indirect mature

microRNAs (261):
hsa-miR-383-3p, hsa-miR-3973, hsa-miR-6748-5p, hsa-miR-3190-5p, hsa-miR-381-5p, hsa-miR-1182, hsa-miR-6862-5p, hsa-miR-4430, hsa-miR-3658, hsa-miR-6754-5p, hsa-miR-1915-5p, hsa-miR-429, hsa-miR-3675-5p, hsa-miR-6879-3p, hsa-miR-190a-3p, hsa-miR-3913-5p, hsa-miR-6740-3p, hsa-miR-4438, hsa-miR-331-3p, hsa-miR-548a-3p, hsa-miR-548e-3p, hsa-miR-8059, hsa-miR-5011-5p, hsa-miR-342-3p, hsa-miR-3165,
hsa-miR-1233-5p, hsa-miR-155-5p, hsa-miR-3924, hsa-miR-335-5p, hsa-miR-4728-5p, hsa-miR-30b-3p, hsa-miR-106b-5p, hsa-miR-5582-3p, hsa-miR-5000-3p, hsa-miR-93-5p, hsa-miR-141-3p, hsa-miR-4648, hsa-miR-520a-3p, hsa-miR-297, hsa-miR-1260a, hsa-miR-6877-3p, hsa-miR-7161-5p, hsa-miR-887-5p, hsa-miR-5580-3p, hsa-miR-7106-5p, hsa-miR-6769b-5p, hsa-miR-520h, hsa-miR-675-3p, hsa-miR-1273h-5p, hsa-miR-6128,
hsa-miR-574-5p, hsa-miR-3187-3p, hsa-miR-302a-3p, hsa-miR-5089-5p, hsa-miR-302d-5p, hsa-miR-6757-5p, hsa-miR-520c-3p, hsa-miR-6799-5p, hsa-miR-26b-5p, hsa-miR-6826-3p, hsa-miR-1286, hsa-miR-548s, hsa-miR-4501, hsa-miR-620, hsa-miR-4441, hsa-miR-4712-3p, hsa-miR-502-5p, hsa-miR-3183, hsa-miR-136-5p, hsa-miR-4694-5p, hsa-miR-4471, hsa-miR-372-3p, hsa-miR-489-3p, hsa-miR-302b-3p, hsa-miR-4253,
hsa-miR-338-5p, hsa-miR-377-3p, hsa-let-7a-2-3p, hsa-miR-3679-5p, hsa-miR-1178-3p, hsa-miR-200b-3p, hsa-miR-4483, hsa-miR-1227-5p, hsa-miR-3660, hsa-miR-302b-5p, hsa-miR-6507-3p, hsa-miR-6506-5p, hsa-miR-206, hsa-miR-24-1-5p, hsa-miR-365a-3p, hsa-miR-3122, hsa-miR-1197, hsa-miR-223-5p, hsa-miR-6769a-5p, hsa-miR-4529-5p, hsa-miR-186-5p, hsa-miR-599, hsa-miR-512-3p, hsa-miR-211-3p, hsa-miR-124-3p,
hsa-miR-4302, hsa-miR-6499-3p, hsa-miR-374a-3p, hsa-miR-16-5p, hsa-miR-214-3p, hsa-miR-30c-1-3p, hsa-miR-105-5p, hsa-miR-6089, hsa-miR-3689c, hsa-miR-6780a-5p, hsa-miR-6877-5p, hsa-miR-6786-3p, hsa-miR-6788-5p, hsa-miR-3605-5p, hsa-miR-613, hsa-miR-4654, hsa-miR-888-3p, hsa-miR-4432, hsa-miR-302e, hsa-miR-8069, hsa-miR-1255a, hsa-miR-6785-5p, hsa-miR-5589-5p, hsa-miR-4787-3p, hsa-miR-3689b-3p,
hsa-miR-8084, hsa-miR-34a-5p, hsa-miR-432-3p, hsa-miR-1193, hsa-miR-1292-5p, hsa-miR-6756-5p, hsa-miR-198, hsa-miR-375-3p, hsa-miR-670-5p, hsa-miR-605-3p, hsa-miR-1-3p, hsa-miR-1277-5p, hsa-miR-6504-3p, hsa-miR-511-3p, hsa-miR-365b-3p, hsa-miR-8070, hsa-miR-363-5p, hsa-miR-486-3p, hsa-miR-3152-5p, hsa-miR-6841-3p, hsa-miR-6513-5p, hsa-miR-6867-5p, hsa-miR-7151-3p, hsa-miR-302c-3p, hsa-miR-134-3p,
hsa-miR-3133, hsa-miR-4270, hsa-miR-30c-5p, hsa-miR-519d-3p, hsa-miR-128-2-5p, hsa-miR-3177-5p, hsa-miR-466, hsa-miR-520e-3p, hsa-miR-3652, hsa-miR-548f-3p, hsa-miR-361-5p, hsa-miR-3161, hsa-miR-6801-3p, hsa-miR-5187-5p, hsa-miR-24-2-5p, hsa-miR-3976, hsa-miR-5589-3p, hsa-miR-1260b, hsa-miR-6856-5p, hsa-miR-1293, hsa-miR-6762-5p, hsa-miR-6766-5p, hsa-miR-2392, hsa-miR-3689a-3p, hsa-miR-588,
hsa-miR-6809-3p, hsa-miR-520d-3p, hsa-miR-4731-5p, hsa-miR-20a-5p, hsa-miR-4659b-3p, hsa-miR-567, hsa-miR-20b-5p, hsa-miR-4666a-5p, hsa-miR-1236-3p, hsa-miR-4774-3p, hsa-miR-6751-3p, hsa-miR-6810-3p, hsa-miR-520b-3p, hsa-miR-181a-5p, hsa-miR-877-5p, hsa-miR-6796-3p, hsa-miR-4744, hsa-miR-6134, hsa-miR-7853-5p, hsa-miR-193a-3p, hsa-miR-1255b-5p, hsa-miR-200c-3p, hsa-miR-3934-3p, hsa-miR-6849-3p, hsa-miR-302c-5p,
hsa-miR-892b, hsa-miR-888-5p, hsa-miR-373-3p, hsa-miR-4778-3p, hsa-miR-3937, hsa-miR-99a-3p, hsa-miR-6845-5p, hsa-miR-6819-3p, hsa-miR-17-5p, hsa-miR-4701-5p, hsa-miR-1224-5p, hsa-miR-4435, hsa-miR-520g-3p, hsa-miR-1224-3p, hsa-miR-3127-5p, hsa-miR-148b-3p, hsa-miR-8063, hsa-miR-4509, hsa-miR-30c-2-3p, hsa-miR-6779-5p, hsa-miR-4769-5p, hsa-miR-6721-5p, hsa-miR-4659a-3p, hsa-miR-130b-5p, hsa-miR-2681-5p,
hsa-miR-302d-3p, hsa-miR-619-5p, hsa-miR-1283, hsa-miR-4308, hsa-miR-548az-3p, hsa-miR-6745, hsa-let-7g-3p, hsa-miR-548ar-3p, hsa-miR-99b-3p, hsa-miR-548u, hsa-miR-196b-5p, hsa-miR-526b-3p, hsa-miR-5583-5p, hsa-miR-532-3p, hsa-miR-9500, hsa-miR-4723-3p, hsa-miR-149-3p, hsa-miR-4267, hsa-miR-6875-3p, hsa-miR-200a-3p, hsa-miR-450a-1-3p, hsa-miR-192-3p, hsa-miR-4753-3p, hsa-miR-6769b-3p, hsa-miR-4436a,
hsa-miR-6778-5p, hsa-miR-128-1-5p, hsa-miR-106a-5p, hsa-miR-3129-3p, hsa-miR-193b-3p, hsa-miR-3622b-5p, hsa-miR-6883-5p, hsa-miR-4526, hsa-miR-1185-5p, hsa-miR-6758-5p, hsa-miR-940
